Structure: R7_hyp
Species: Caenorhabditis elegans
Database: Alliance of Genome Resources curated wild-type expression
Description: Male sensory ray 7 hypodermal cell, fuses with hypodermal syncytium
Identifier: WBbt:0004791
Parent terms: is a hyp7 precursor cell

Genes expressed here (5):
- bli-1 (Cuticle collagen bli-1): (L4 larva Ce, expression assay) PMID:38924277
- dpy-11 (Thioredoxin-related transmembrane protein 1): (Nematoda Life Stage, in situ reporter) PMID:11874914
- eff-1 (Protein kinase domain-containing protein): (Nematoda Life Stage, in situ reporter) PMID:11879640
- mab-20 (Semaphorin-2A): (Nematoda Life Stage, in situ reporter) PMID:10648234
- plx-1 (Sema domain-containing protein): (Nematoda Life Stage, in situ reporter) PMID:15073148; (Nematoda Life Stage, in situ reporter) PMID:11959816
